GO0022625 cytosolic large ribosomal subunit
Homo sapiens, miEAA, miRWalk GO mature

microRNAs (118):
hsa-let-7a-5p, hsa-let-7b-5p, hsa-let-7c-5p, hsa-let-7d-5p, hsa-let-7e-5p, hsa-let-7g-5p, hsa-miR-100-5p, hsa-miR-106b-3p, hsa-miR-106b-5p, hsa-miR-107, hsa-miR-10a-5p, hsa-miR-1180-3p, hsa-miR-1226-3p, hsa-miR-1229-3p, hsa-miR-1237-3p, hsa-miR-124-3p, hsa-miR-1247-5p, hsa-miR-125a-5p, hsa-miR-125b-5p, hsa-miR-1260b, hsa-miR-128-3p, hsa-miR-1296-5p, hsa-miR-1301-3p, hsa-miR-1303, hsa-miR-130b-5p,
hsa-miR-132-3p, hsa-miR-149-5p, hsa-miR-155-5p, hsa-miR-15b-5p, hsa-miR-16-5p, hsa-miR-17-3p, hsa-miR-17-5p, hsa-miR-181a-5p, hsa-miR-181b-5p, hsa-miR-182-5p, hsa-miR-183-5p, hsa-miR-185-5p, hsa-miR-186-5p, hsa-miR-18a-3p, hsa-miR-18a-5p, hsa-miR-191-5p, hsa-miR-1914-5p, hsa-miR-193a-5p, hsa-miR-193b-3p, hsa-miR-195-5p, hsa-miR-196a-5p, hsa-miR-197-3p, hsa-miR-204-5p, hsa-miR-20a-3p, hsa-miR-20a-5p,
hsa-miR-218-5p, hsa-miR-22-3p, hsa-miR-22-5p, hsa-miR-221-3p, hsa-miR-221-5p, hsa-miR-222-3p, hsa-miR-23b-3p, hsa-miR-25-3p, hsa-miR-26a-5p, hsa-miR-26b-5p, hsa-miR-27a-3p, hsa-miR-27b-3p, hsa-miR-296-3p, hsa-miR-301a-3p, hsa-miR-30a-3p, hsa-miR-30a-5p, hsa-miR-30c-5p, hsa-miR-30d-5p, hsa-miR-30e-5p, hsa-miR-31-5p, hsa-miR-3188, hsa-miR-32-5p, hsa-miR-3200-3p, hsa-miR-320a-3p, hsa-miR-320b,
hsa-miR-324-3p, hsa-miR-324-5p, hsa-miR-328-3p, hsa-miR-330-5p, hsa-miR-331-3p, hsa-miR-339-3p, hsa-miR-342-3p, hsa-miR-346, hsa-miR-34a-5p, hsa-miR-3605-3p, hsa-miR-378a-3p, hsa-miR-421, hsa-miR-423-3p, hsa-miR-423-5p, hsa-miR-454-3p, hsa-miR-455-3p, hsa-miR-484, hsa-miR-503-5p, hsa-miR-504-5p, hsa-miR-505-3p, hsa-miR-505-5p, hsa-miR-576-5p, hsa-miR-615-3p, hsa-miR-652-3p, hsa-miR-671-5p,
hsa-miR-7-5p, hsa-miR-744-5p, hsa-miR-760, hsa-miR-766-3p, hsa-miR-769-3p, hsa-miR-769-5p, hsa-mir-877, hsa-miR-877-3p, hsa-miR-877-5p, hsa-miR-92a-1-5p, hsa-miR-92a-3p, hsa-miR-92b-3p, hsa-miR-93-3p, hsa-miR-93-5p, hsa-miR-935, hsa-miR-940, hsa-miR-99a-5p, hsa-miR-99b-3p
